# negative regulation of transcription from RNA polymerase II promoter (GO:0000122)

Organism: Caenorhabditis elegans
Source: WormEnrichr library Coexpression Predicted GO Biological Process 2018
Set type: genes predicted for the term from their co-expression with genes already linked to it

Genes (180):
aat-3, abl-1, aex-3, afd-1, ain-2, ajm-1, alg-1, apa-2, atg-2, B0198.3, bug-1, C24A8.6, cam-1, cbp-1, cdc-25.2, cdh-3, cdh-4, ced-11, ceh-20, ceh-44, ceh-6, cfi-1, cfz-2, chd-3, che-3,
clec-78, cls-3, cnt-2, coh-1, crb-1, csk-1, cst-1, cst-2, cwn-1, daf-1, daf-19, daf-3, ddr-1, dep-1, dgn-1, dlg-1, dpy-22, dpy-23, dpy-27, dsh-1, dyb-1, dys-1, ebax-1, efn-4, egl-27,
egl-30, egl-43, egl-46, elks-1, epg-7, eya-1, F14B4.1, F47G4.4, fmi-1, ftt-2, gap-2, gei-4, git-1, gldi-4, gpb-1, grdn-1, hbl-1, hlb-1, hmp-1, hmr-1, hst-3.2, jac-1, jmjd-3.1, jnk-1, kal-1,
kin-32, klc-2, klp-20, kpc-1, lad-2, lam-2, ldb-1, let-19, let-413, let-526, lgl-1, lin-12, lin-17, lin-59, lin-66, lit-1, lrch-1, lrk-1, lrp-2, mab-20, madd-2, magi-1, mapk-15, mec-8, mel-11,
mep-1, mig-10, mig-15, mtm-3, myrf-2, nab-1, nhr-25, nsy-1, nurf-1, ogt-1, olrn-1, pac-1, pbrm-1, peli-1, pha-4, pkn-1, plx-1, plx-2, pop-1, pqn-80, ptp-3, ptrn-1, R09E10.5, rbr-2, rpm-1,
sam-10, sax-3, sdc-3, sdn-1, sea-2, sec-16A.2, set-16, set-26, shn-1, slo-1, sma-1, sma-9, smk-1, snx-27, sop-2, sor-1, spat-3, spc-1, src-1, ssl-1, sup-26, sup-37, syd-1, syd-2, syg-1,
syg-2, tam-1, tbc-11, ten-1, tln-1, toca-1, tol-1, ttx-1, unc-2, unc-26, unc-33, unc-34, unc-40, unc-44, unc-5, unc-51, unc-53, unc-6, unc-70, unc-73, unc-84, vab-1, vab-3, vav-1, vps-50,
wnk-1, zag-1, zfh-2, zfp-1, zoo-1
